Organism: Mus musculus
Source: Alliance of Genome Resources disease annotations
Evidence codes: IEA electronic annotation

Associated genes (1):
- Gtf2e2 (general transcription factor II E, polypeptide 2 (beta subunit)): implicated via orthology, IEA based on GTF2E2 (Hsa)

Disease: nonphotosensitive trichothiodystrophy 6
A nonphotosensitive trichothiodystrophy that has material basis in homozygous or compound heterozygous mutation in the GTF2E2 gene on chromosome 8p12.
Identifier: DOID:0111872
Synonyms: trichothiodystrophy-6; TTD6
Parent terms: is a autosomal recessive disease; is a nonphotosensitive trichothiodystrophy
